Organism: Mus musculus
Source: MSigDB 2026.2.Mm, GO biological process

Members (24):
Ctnnb1, Reck, Abca2, Plcb1, Insr, Igf1, Rab1b, Pomt1, Il33, Soat1, Slc2a10, Ncstn, Rab1a, Ccl21a, Pxylp1, Pawr, Ramp1, Mustn1, Ccl19, Pomt2, Il15, Chp1, Ep300, Tcf7l2

Set: GOBP_POSITIVE_REGULATION_OF_GLYCOPROTEIN_METABOLIC_PROCESS
positive regulation of glycoprotein metabolic process
Exact source: GO:1903020
